Organism: Rattus norvegicus
Source: Rat Genome Database disease ontology annotations
Evidence codes: ISO sequence orthology

Genes annotated directly (1):
- Fbn1 (fibrillin 1): ISO from ClinVar PMID:10189222

Further genes annotated to more specific terms (2):
- Adamtsl2 (ADAMTS-like 2)
- Ltbp3 (latent transforming growth factor beta binding protein 3)

Disease: geleophysic dysplasia
A bone development disease characterized by short-limb dwarfism, brachydactyly, cardiac valvular disease, characteristic facial appearance, skin thickening, and laryngotracheal stenosis.
Identifier: DOID:0111724
Synonyms: geleophysic dysplasias; GPHYSD
Parent terms: is a acromicric dysplasia; is a Facies; is a Cardiomegaly; is a Growth Disorders; is a Craniofacial Abnormalities
Child terms with annotated genes: geleophysic dysplasia 1 (1); geleophysic dysplasia 2 (1); geleophysic dysplasia 3 (1)
